Relations of Homo sapiens TBC1D25 in curated interaction databases, through Pathway Commons

TBC1D25 interacts with AFDN (IntAct/BioGRID) [PMID 27173435]; AGAP1 (IntAct/BioGRID) [PMID 27173435]; ANKRD34A (IntAct/BioGRID) [PMID 27173435]; APEX1 (BioGRID) [PMID 28986522]; ATF4 (IntAct/BioGRID) [PMID 28514442, 33961781]; CBY1 (IntAct/BioGRID) [PMID 27173435]; CDC25B (IntAct/BioGRID) [PMID 27173435]; CDK16 (IntAct/BioGRID) [PMID 27173435]; DCLK1 (IntAct/BioGRID) [PMID 27173435]; DENND1A (IntAct/BioGRID) [PMID 27173435]; EIF4E2 (IntAct/BioGRID) [PMID 27173435]; FAM110A (IntAct/BioGRID) [PMID 27173435]; FAM110B (IntAct/BioGRID) [PMID 27173435]; FAM53C (IntAct/BioGRID) [PMID 27173435]; FAM9B (IntAct/BioGRID) [PMID 32296183]; FEZ1 (BioGRID/HPRD) [PMID 16484223]; FEZ2 (BioGRID) [PMID 16484223]; GAB2 (IntAct/BioGRID) [PMID 27173435]; GABARAP (IntAct/BioGRID) [PMID 21383079, 26902585, 28514442, 33961781]; GABARAPL1 (IntAct/BioGRID) [PMID 22354992, 28514442, 32296183, 33961781]; GABARAPL2 (IntAct/BioGRID) [PMID 21383079, 26902585, 28514442, 32296183, 33961781]; GIGYF1 (IntAct/BioGRID) [PMID 27173435]; HMGB2 (IntAct/BioGRID) [PMID 32867128]; KCNIP1 (IntAct/BioGRID) [PMID 32296183]; KIF13B (IntAct/BioGRID) [PMID 27173435].
TBC1D25 interacts with KSR1 (IntAct/BioGRID) [PMID 27173435]; LARP1B (IntAct/BioGRID) [PMID 32296183]; LGALS14 (IntAct/BioGRID) [PMID 32296183]; LIMA1 (IntAct/BioGRID) [PMID 27173435]; LMNTD2 (IntAct/BioGRID) [PMID 32296183]; LRFN1 (IntAct/BioGRID) [PMID 27173435]; MAGI1 (IntAct/BioGRID) [PMID 27173435]; MAP1LC3A (BioGRID) [PMID 22354992]; MAP1LC3B (BioGRID) [PMID 21383079]; MAP1LC3C (IntAct/BioGRID) [PMID 32296183]; MAPKAP1 (IntAct/BioGRID) [PMID 27173435]; NR3C1 (BioGRID) [PMID 31182584]; OMA1 (IntAct/BioGRID) [PMID 28514442]; PCCA (BioGRID) [PMID 33961781]; PPM1H (IntAct/BioGRID) [PMID 27173435]; RAB2A (IntAct/BioGRID) [PMID 16923123, 32296183]; RAB3IP (IntAct/BioGRID) [PMID 27173435]; RUSC1 (IntAct/BioGRID) [PMID 32296183]; SH3BP4 (IntAct/BioGRID) [PMID 27173435]; SH3PXD2A (IntAct/BioGRID) [PMID 27173435]; SIPA1L1 (IntAct/BioGRID) [PMID 27173435]; SMC3 (IntAct/BioGRID) [PMID 30021884]; SRGAP2 (IntAct/BioGRID) [PMID 27173435]; SRSF12 (IntAct/BioGRID) [PMID 27173435]; SYDE1 (IntAct/BioGRID) [PMID 27173435].
TBC1D25 interacts with TESK2 (IntAct/BioGRID) [PMID 27173435]; TOP3B (BioGRID) [PMID 35748872]; TRIML2 (IntAct/BioGRID) [PMID 32296183]; USP21 (IntAct/BioGRID) [PMID 27173435]; YWHAH (IntAct/BioGRID) [PMID 28514442, 33961781]; ZBTB21 (IntAct/BioGRID) [PMID 27173435]; ZNF638 (IntAct/BioGRID) [PMID 27173435].